Gene set: Neural Crest Cell Differentiation (GO:0014033)
Species: Homo sapiens
Database: Enrichr library GO Biological Process 2026
Set type: genes annotated to a Gene Ontology biological process
Resource: http://www.geneontology.org/

Genes (23):
- FBXL17 (F-box and leucine rich repeat protein 17)
- KLHL12 (kelch like family member 12)
- HTR2B (5-hydroxytryptamine receptor 2B)
- NRG1 (neuregulin 1)
- CYP26C1 (cytochrome P450 family 26 subfamily C member 1)
- CUL1 (cullin 1)
- KBTBD8 (kelch repeat and BTB domain containing 8)
- ARB2A (ARB2 cotranscriptional regulator A)
- SKP1 (S-phase kinase associated protein 1)
- CDH2 (cadherin 2)
- PDCD6 (programmed cell death 6)
- SNAI2 (snail family transcriptional repressor 2)
- SOX8 (SRY-box transcription factor 8)
- TAPT1 (transmembrane anterior posterior transformation 1)
- TCOF1 (treacle ribosome biogenesis factor 1)
- LRP6 (LDL receptor related protein 6)
- FGF12 (fibroblast growth factor 12)
- RBX1 (ring-box 1)
- NOLC1 (nucleolar and coiled-body phosphoprotein 1)
- PEF1 (penta-EF-hand domain containing 1)
- WNT8A (Wnt family member 8A)
- MEF2C (myocyte enhancer factor 2C)
- OTUD5 (OTU deubiquitinase 5)
